# negative regulation of mesenchymal cell proliferation involved in lung development

Organism: Homo sapiens
Source: Gene Ontology annotations
Aspect: biological process
Evidence codes: IEA electronic annotation; ISS sequence or structural similarity

Any process that stops, prevents or reduces the frequency, rate or extent of mesenchymal cell proliferation involved in lung development.

Genes annotated directly (2):
- NFIB (nuclear factor I B): involved in, ISS; IEA
- PHF14 (PHD finger protein 14): involved in, ISS

Identifier: GO:2000791
Parent terms: is a negative regulation of developmental process; is a negative regulation of multicellular organismal process; is a negative regulation of mesenchymal cell proliferation
Regulates: negatively regulates mesenchymal cell proliferation involved in lung development
